Gene set: HP_ABNORMAL_CIRCULATING_CERULOPLASMIN_CONCENTRATION
Species: Homo sapiens
Database: MSigDB 2026.2.Hs, Human Phenotype Ontology
Description: Abnormal circulating ceruloplasmin concentration. Any deviation from the normal concentration of ceruloplasmin in the blood circulation. []
Exact source: HP:0033144

Members (11):
- AP1B1 (adaptor related protein complex 1 subunit beta 1)
- AP1S1 (adaptor related protein complex 1 subunit sigma 1)
- ATP7A (ATPase copper transporting alpha)
- ATP7B (ATPase copper transporting beta)
- COG2 (component of oligomeric golgi complex 2)
- CP (ceruloplasmin)
- FTH1 (ferritin heavy chain 1)
- SLC31A1 (solute carrier family 31 member 1)
- SLC33A1 (solute carrier family 33 member 1)
- VMA12 (vacuolar ATPase assembly factor VMA12)
- VMA22 (vacuolar ATPase assembly factor VMA22)
